Dent disease
Homo sapiens, Enrichr library Jensen DISEASES

Set type: genes associated with a disease
Resource: http://diseases.jensenlab.org/

Genes (17):
CLTRN, CLCN7, PHETA1, CLCN4, SHROOM4, RAB5A, CLDN16, INPP5B, CLCN3, ARHGAP1, CLCNKA, SLC34A3, CUBN, CLCN1, BSND, CLCNKB, WWP2
